# fibrodysplasia ossificans progressiva

Organism: Homo sapiens
Source: Rat Genome Database disease ontology annotations
Evidence codes: IAGP association of genotype and phenotype; ISS sequence or structural similarity

A connective tissue disease that is characterized by progressive ossification of skeletal muscle, fascia, tendons, and ligaments and has material basis in heterozygous mutation in the ACVR1 gene.

Genes annotated directly (3):
- ACVR1 (activin A receptor type 1): IAGP from ClinVar; IAGP from OMIM; IAGP from ClinVar PMID:16642017; 10 more
- BMP4 (bone morphogenetic protein 4): ISS from MouseDO
- BMPR2 (bone morphogenetic protein receptor type 2): IAGP from ClinVar

Identifier: DOID:13374
Synonyms: ACVR1-RELATED CONDITION; FOP; myositis ossificans progressiva; progressive myositis ossificans; progressive ossifying myositis; stone man syndrome
Parent terms: is a autosomal dominant disease; is a connective tissue disease
